Relations of Homo sapiens ZNF420 in curated interaction databases, through Pathway Commons

ZNF420 interacts with AIRIM (IntAct/BioGRID) [PMID 32296183]; CBX3 (BioGRID) [PMID 34079125]; CDC42 (BioGRID) [PMID 11157984]; CDK2AP1 (BioGRID) [PMID 21988832]; CDKN2A (IntAct/BioGRID) [PMID 20713054, 25691462]; CEP19 (IntAct/BioGRID) [PMID 32296183]; CYP4V2 (IntAct/BioGRID) [PMID 21988832]; CYP51A1 (IntAct/BioGRID) [PMID 21988832]; EXOSC5 (IntAct/BioGRID) [PMID 32296183]; FOXQ1 (IntAct/BioGRID) [PMID 35140242]; H2AX (IntAct/BioGRID) [PMID 28514442, 33961781]; HAX1 (BioGRID) [PMID 21988832]; KRTAP10-7 (IntAct/BioGRID) [PMID 32296183]; MBD3 (BIND) [PMID 14633992]; MDM2 (BioGRID) [PMID 25691462]; MEF2A (IntAct/BioGRID) [PMID 35140242]; NR3C1 (BioGRID) [PMID 28611094]; PRKRA (BioGRID) [PMID 33961781]; PURG (BioGRID) [PMID 33961781]; RBM4 (IntAct/BioGRID) [PMID 28514442, 33961781]; RNF4 (BioGRID) [PMID 29180619]; SAV1 (IntAct/BioGRID) [PMID 28514442, 33961781]; SENP1 (BioGRID) [PMID 25691462]; SLC1A7 (IntAct/BioGRID) [PMID 21988832]; STK3 (IntAct/BioGRID) [PMID 28514442, 33961781].
ZNF420 interacts with TNFRSF1B (IntAct/BioGRID) [PMID 21988832]; TP53 (IntAct/BioGRID) [PMID 19377469, 20713054]; TRIM28 (IntAct/BioGRID) [PMID 21988832]; UBE2I (BioGRID) [PMID 25691462]; ZNF330 (BioGRID) [PMID 34079125]; ZNF76 (IntAct/BioGRID) [PMID 32296183].